Fos (Fos proto-oncogene, AP-1 transcription factor subunit) (part 4 of 4)
Mus musculus, TFLink, small- and large-scale evidence

Targets, continued:
Ly86, Psmd5, Sart1, Tnfaip8, Trim55, Arhgap29, Mbtd1, Plpp3, Mpnd, Ephx1, Gpr83, Zfp94, Mapda, Nkapd1, Fbxl2, Pot1a, Gpr39, Shld2, Lif, Stk38, Atp6v0d1, Nsmce1, Rab28, Hoga1, Hnf4a,
Sh3bp4, Bdh2, Akap12, Sdc1, Atp6v1h, Lrrc4, Fbxl13, Ptrh2, Uvrag, Inafm1, Arhgap9, Hapln1, Rpe, Cbr1, Nucb2, Slc25a14, Gclm, Cimip3, Gdf1, Abcb9, Nvl, Gcnt1, Smim15, Fnbp1l, Ublcp1,
Neb, Nars1, Akap7, Limch1, Lair1, Cfp, Hes3, Tada2b, Mtfmt, Kat14, Srms, Slc5a11, Fuca1, Cda, Hoxc11, Tnfrsf1b, Pcdhac2, Slc5a3, Cyp46a1, Txndc2, Gm10113, Nop16, Lancl2, Knstrn, Cldn11,
Shroom4, Polm, Prdm16, Ikbip, Glt28d2, Cul4a, Pals2, Acox1, Stmn4, Hnrnpk, Fpgt, Ndufa13, Unc5d, Cip2a, Ndufb10, Maea, Ace, Rbm14, Spink6, Tomm40, Or10d3, Cops5, Prdx2, Scamp1, Gm28051,
Det1, Scnm1, Dna2, Dusp7, Sgce, Rtl5, Cpsf2, Lypd5, Ube2g1, Ndufs4, Prkdc, Hexa, Gsc2, Ebf1, Aven, Plekhh3, Cabin1, Fgf13, Dedd2, Xpo4, Wbp1l, Aktip, Ap5m1, Idnk, Smtn,
Aldh16a1, Gm12258, Ccdc50, Nup54, Zfp369, Slc2a1, Grb2, Ccdc141, Itln1, Cenpk, Igkv3-5, Mlx, Slco5a1, Golph3, Lmo1, Hddc2, Btbd10, Tent4b, Atp11a, Usp12, Krt86, Pter, Tmbim6, Irs1, Zfp729a,
Ppp2r3a, Gna13, Pcmtd1, Rabl6, Lsm14b, Rybp, Rab3gap1, Mprip, Ugt1a6b, Ube3b, Gm28044, Esf1, Aatk, Rundc1, Stard3, L3hypdh, Cfap53, Idi1, Crip3, Gstk1, Il12rb1, Gm11114, Eno4, Srp68, Prdx4,
Letm2, Btg1, Iqch, Glce, Defb20, Adipor1, Picalm, Camk2n2, Entpd1, Cpeb2, Ccdc188, Ogdh, Cfap69, G430095P16Rik, B4galnt4, Ngef, Gnptg, Pgpep1, Ftsj1, Tbl1x, Gdpd3, Bmp8a, Ppfibp1, Hnrnph3, Slc38a10,
Cpt1a, Tmem200a, Lrrc43, Hinfp, Ift57, Pacc1, Sel1l, Rbm27, Nphp1, Pik3cb, Jph4, Mrpl24, Hdgfl2, Mbtps2, Bag3, Fbxo24, H2-T24, Gcn1, Cdca7, Zfp738, Nfatc1, Cfap126, Mex3a, Cdk5r2, Mbp,
Mt-Cyb, Phax, Tmem35b, Ttbk2, Selenow, Chad, Chm, Fcnb, Slc37a3, Ablim1, Mndal, Coq10a, Sun3, Xndc1, Commd6, Fmr1, Bdnf, Chst2, Dnmt3a, Gbp10, Calhm6, Reps2, Usp14, Gdap1, Far1,
Snx2, Phgdh, Gps2, Emc7, Tmem240, Rundc3b, Tas2r40, Septin3, Amfr, Ptafr, Cep162, Rabgef1, Oaz1, Asb18, Cep57l1, Mvk, Nr1h4, Slc60a1, Ighv1-80, Mfap1b, Rpl3, Pdlim2, Ube2w, Sec22c, Dcaf13,
Ralgds, Mmp8, Cxcl9, Nfkbia, Mc5r, Atp5mf, Rbm25, Slc39a6, Mkks, Ngf, Xdh, Poldip2, Lrrc58, Sycp2l, Thoc6, Laptm4a, Rnaseh2b, Lrrc61, Stim1, Bacc1, Zfp706, Gmppb, Atp5mc2, Mroh1, Gprc5b,
Srsf2, Mthfd2, Exosc4, Sema3d, Cep78, Gpaa1, Gspt1, Adgrg5, Hnrnpu, Sfmbt1, Shisa8, Bpifb1, Cnot2, Dhrs9, Kctd9, Polr2b, Rab3ip, Pank2, Clns1a, Nacc1, Tmcc3, Sdhc, Polr1b, Prpf19, Klf16,
Dennd6a, Jade3, Myo1d, Large1, Snu13, Sh3glb2, Slc36a4, Nhej1, Pcif1, Snrnp40, Acat2, Dctn2, Apobec3, Prkaa1, Suclg1, Gm10699, Tdo2, Stk32b, Prokr1, Zfp512, Ilf2, Chi3l1, Ncbp2, Camk2g, Mkrn3,
Cyb561d1, Flrt3, Ppp1r13l, Helq, Arhgap27, Ptges3, Treml6, Fkbp9, Exoc3, Dhx38, Ddb1, Mff, Ca11, Mtx2, Pik3c3, Chtf8, Hamp, Hnrnpf, Stxbp1, Endou, Gk5, Vav2, Ube2f, Tada2a, Irf3,
Qrsl1, Was, Nefm, Inhba, Pask, Gabpb2, Trmt13, Abtb2, Or8d1, Zfp473, Tnpo3, Or12j5, Npr2, Txndc15, Emp2, Cnep1r1, Traf5, Hps5, Fads2, Fam117a, Uqcc3, Myo1b, Seh1l, Cox7a2, Map2k6,
Slc25a28, Trbv31, Clcn3, Tmem184c, B4gat1, Derl1, Creld2, Psmb2, Rxra, Cse1l, Fam222a, Qsox2, Atxn1, Sugp1, Hsd17b7, Dnajc18, Bod1l, Rbm5, Atp6v0b, Arl6ip1, Pde11a, Ipo4, Ccdc18, Sgip1, Dusp16,
Mcfd2, Carhsp1, Prr16, Mtln, Pola1, Hacl2, F2rl1, Mettl22, Dexi, Rasl2-9, Tacr1, Ggh, Edem3, Rhbdd1, Asns, Zfpl1, Fech, Zw10, Dbnl, Taok2, Aldh3b1, Nf2, Praf2, Cd14, Angptl2,
C1galt1c1, Dok6, Ric1, Wdr26, Cap2, Actb, Efcab6, Tgfbr1, Otud1, Mcrs1, Dcaf8, Cdk5rap1, Zfp212, Rfng, Crtap, Abcc1, Rrs1, Or2b11, Dact3, Amer1, Tnik, Mlph, Pcsk7, Asic1, Tgm1,
Mef2d, Urm1, Mtarc1, Pofut2, Tmem164, Asnsd1, E2f1, Ak9, Ets1, Rwdd4a, Patl1, Ubqln1, C1qtnf12, Zfp54, Spcs2, Zswim4, Sfi1, Casp12, Ddx46, Hhipl1, Htr1b, Vps41, Pdxp, Dcstamp, Gramd2a,
Chrnb2, Wdr1, Hdhd3, Aqp9, Trim65, Ube2d2a, Or4d10c, Eif3j1, Eml4, Gapt, Rab32, Rbpms2, Tmem100, Plgrkt, Tipin, Bcl2l2, Dnajb9, Pla2g6, Chrna1, Rpp30, Il13ra1, Mgl2, Coa5, Hcn3, Stx1a,
Zfp120, Usp54, Rnd3, H2ac10, Tmem9b, Fam8a1, Ubald2, Rgs3, Nr2f6, Art5, Tiprl, Vps4a, Ddx20, Nudt4, Wdr75, Kitl, Flywch1, Fbxw4, Pawr, Mib2, Mlh1, Tmem127, Gatd1, Mxd1, Map4,
Slc44a1, Taf7, Abi3, Fgf8, Cdca8, Snrpd1, Ecscr, Sugt1, Blvrb, Cfdp1, Ctsa, Mgmt, Tmem221, Jrkl, Exosc1, Srd5a3, Nudt14, Cmas, Wdtc1, Lzic, Bod1, Zfp207, Fer1l5, Copz1, Gpr157,
Nid2, C1galt1, Acaa2, Rbm28, Or6k2, Lrrc8c, Wdr18, Bola2, Lpin3, Rtn2, Coro2b, Erbb3, Zfp202, Chchd1, Zranb1, Pyroxd2, Serpinb7, Garre1, Cttn, Dzip1, Cops7a, Manea, Btf3l4, Glyat, Ca6,
Rhbdd2, Atp5mg, C730034F03Rik, Plppr4, Krtap15-1, Zzef1, Snapc2, Serpinb1a, Clpp, Scgb3a2, Gdap1l1, Zfp2, 2610318N02Rik, Pxylp1, Zfp85, Ppfia3, Dffb, Telo2, Tspan5, Scd4, Jmjd1c, Tprn, Pdxk, Cbx6, Magohb,
Hsf2, Gm26938, Ighv14-4, Psma6, Psmf1, Sgf29, 1700025C18Rik, Zfp422, Rgcc, Ppp2r1a, H2-DMb1, Nfya, Dnal4, Gzmk, Lrrc57, Gnptab, Kcnu1, Stac3, Glb1, Vcpip1, Rpl23, Armc2, Lrrc73, Pear1, Dpy19l1,
Vegfb, Tm2d2, Tlcd1, Ebpl, Mtmr4, Ppp4r2, Tstd2, Trav6n-6, Golt1b, Nusap1, Arfgef2, Ifi47, Ttll7, Mvb12a, Tmed3, Pigu, Itih1, Ptges3l, Rbm18, Gfus, Ifi214, Exosc10, Prmt7, Map3k3, Anxa6,
Tdp1, Dnajc15, Iqck, Ttc17, Spin4, Tmt1b, Clock, Pierce2, Trim34a, Trim13, Me3, Zfp467, Cog4, Mapk14, Cldn23, Zfp260, Ptp4a1, P2rx3, Rab11fip3, Cd69, Slc27a1, Elovl7, Parpbp, Klra7, Lyrm1,
Anks1, Tefm, Plaa, N4bp2l2, Fbxo36, Gnas, Nup133, Gm21985, Anxa4, Itih2, Cpsf4, Aox4, Rnf103, Cacnb2, Kpna7, Shprh, Srsf4, Rbm4, Rit1, Tgm2, Ifi203, Niban3, Lrrc24, Atg16l2, Smim12,
Tnrc18, Dpm3, Cd109, Trappc4, Kifbp, Slc30a4, Arhgef26, Kat2b, Tnfrsf22, Hypk, Apol7a, Hlf, Usp1, Mtus2, Spdl1, Esco2, Rasd1, Tmem150a, Baiap2, Myh1, Gch1, Gigyf1, Mfsd2a, Dcxr, Fhip2a,
Klc4, Tmsb15b1, Tspan2, Rrm2, Esm1, Lox, Comt, Ang, Ighmbp2, Slc43a1, Aldh9a1, Septin2, Ppp2r5a, Ppm1j, Siae, Mns1, Smpd1, Rarres2, Tmem45b, Iqcb1, Stat5b, Tyw1, Slc16a11, Fra10ac1, Slc16a10,
Nupr2, Rc3h2, Ranbp17, Pals1, Abca8b, Cbx1, Selenok, Syde2, Pdzd2, Ankrd46, Snrpb2, Bgn, Myl6b, Slc38a7, Immp1l, Avl9, Eya3, Orai3, Cryba4, Or5p55, Dbf4, Tor1b, Foxk2, Irag2, Letm1,
Lrpap1, Rad51ap1, Tnfsf18, Zfp316, Chd1l, Trpc4ap, Fry, Ewsr1, Agk, Uba6, Tnfrsf9, H2ac21, Gli2, Eva1c, Phlda3, Bmi1, Pabir1, Nfrkb, Mafk, Fmnl2, Smim10l1, Sec16b, Psma4, Grpel2, Oplah,
Stxbp5, Smc6, Npy, Vamp2, Ncoa2, Pate1, Mybbp1a, Rnf111, Rac1, Cass4, Zfp367, Tbx18, Hexd, Ess2, Tsacc, Os9, Nudt16l1, Acp6, Foxo4, Cap1, Tmem268, Tsr1, Fbxw9, Zmat3, Dok1,
B2m, Slc30a3, Etf1, Sec61bl, Tbcb, Scimp, Itprip, Dicer1, Mecom, Zfp1006, Btaf1, Agtpbp1, Kin, Mbd6, Bcl7c, Gm20503, Rpl26, Siglec1, Ipo13, Slc8b1, Cilk1, Ppp1r16a, Gfra1, Mfap3l, Mri1,
Angptl3, Zmym2, Slc10a7, 4930519G04Rik, Pfn2, Ffar2, Cfap298, Zfp28, Ropn1l, Fbxo11, Eng, Slc39a14, Plekhb2, Plxdc1, Fbxl18, Ube2o, Stxbp5l, Cars2, Mmp2, Bzw1, Cog7, Mrps35, Dock4, Atg7, Slc2a3,
Ifi44, Semg1, Tmem220, Trdv4, Atad3a, Acap2, Dcun1d1, Ufm1, Kcmf1, Tex30, Axin2, Polr2k, Ceacam1, Relt, Hnrnpd, Prkcd, Tbcd, Golga5, S100a10, Atxn7l2, Slc7a6, Kif9, Pheta1, Ube2ql1, Keg1,
Dennd1b, Tmem202, Kansl2, Zfp773, Gpc5, Serpinf1, Tmem170, Hif1a, Trmt6, Brwd1, Maskbp3, Tecr, Gfi1b, Depdc1a, Trim24, Racgap1, Tjp2, Dtnb, Smad6, Sec14l1, Hspa1a, Ptpn5, Grm8, Ssbp2, Swap70,
Prkab1, Camta2, Rexo2, Fam204a, Dusp1, Lrrc26, Nhlrc2, Ccrl2, Cbln1, Or10ah1-ps1, Scd2, Actg2, Pcgf6, Rpl15, Psme2, Npy6r, Chga, Csf2, Uba2, Bub3, Hivep2, Heca, Raph1, Sgsh, Dnajb2,
Inip, Tspan14, Mknk2, Znrd2, Dnajb12, Slc31a1, Capza1, Kif6, Nxpe3, Aen, Tmem126a, Cryge, Usp53, Tpgs2, Amigo1, 4930564D02Rik, Vps16, Ifnl3, Dnajb3, Tnfsf10, Vpreb1a, Mtnd2, Tafa1, Elavl1, Gpc2,
Gpr22, Ltc4s, Echdc3, Lyzl1, Rad51b, Syt11, Rgmb, Mrps7, Lgr6, Gtf2f1, Pou2af3, Pno1, Pid1, Clspn, Zfp689, Map3k7, Nxph3, Clec1b, Elovl2, Hs3st3b1, Eif3j2, Fmnl1, Tax1bp1, Homer3, Nck1,
Drc10, Pde9a, Svop, Tub, Rabgap1, Clasp1, Rab5c, Mrpl15, Prdm10, Zpbp, Alyref, Acbd7, Plag1, Aasdh, Eif4b, Traj32, Fam3c, Rell1, Zfp791, Riok2, Ferry3, Rassf2, Trrap, Ramp1, Tnfrsf23,
Map7, Ppp1cc, Cinp, Kctd6, Sp110, Odr4, Chmp7, Prxl2a, Rab12, Bdh1, Nectin3, Ttf2, Brcc3, Cd151, Ugcg, Kbtbd4, Rin3, Hnrnpul2, Dock10, Lpar6, Trbv1, Mtrex, Rps23rg1, Zfp954, Tnnt1,
Mccc2, Il3ra, Btla, Cdc123, Rad54l, Rps6kb2, Zfp458, Ndufaf3, Kcnh3, Myo1a, Khdrbs1, Suz12, Nagpa, Slc12a9, Taf13, Ift22, Cdkl3, Pax5, Cmip, Thumpd2, Foxe3, Cgrrf1, Yif1b, Stam, Fbxo4,
Mrgprb2, Nkx3-1, Urah, Rbm43, Gabarap, Nptx2, Astl, Wipi1, Pex1, Pym1, Cdip1, Gyg1, Tbc1d9b, Rsu1, Crim1, Kif26a, Cd82, D130043K22Rik, Klhl29, Atxn7l1, Grid2ip, Depp1, Prn, Dctpp1, Ppm1b,
Mfsd11, C130050O18Rik, Il33, Sdc3, Tnks, Rnf32, Efcab11, Asgr1, Gpr162, Lhx3, Phf6, Arl13b, Pex13, Chchd2l2, H2ac8, Lrrn3, Dusp15, Gen1, Zfp957, Zpbp2, Arfgap2, Pip4k2a, Tm6sf1, Arhgap10, Calcr,
Slc1a5, Rpp38, Nol6, Syncrip, Rpl27, Dnajc24, Cdkn1a, Csnk1g3, Plekhb1, Cfl1, Tial1, Ak4, Cage1, Cdca2, Pnpla2, Arhgef40, Pip5k1b, Slc39a1, Rsl24d1, Spic, Dcaf11, Tmem106c, Dlc1, Capn15, 4930522L14Rik,
Zbtb24, Zfp953, Trim41, Phtf1, Map3k1, Brca2, Spo11, Ercc5, Hook3, Mme, Fam120a, Abhd8, Pfas, Dgat2, Zfp608, B130006D01Rik, Ube4b, Ift70a1, Tomm7, Srm, Ckap4, Pigv, Zfp536, Tmem45a, Pfkfb4,
Tmem186, Gpr45, Ercc6l, Ndufab1, Gm10961, Ipo9, Atp11c, Ganab, Mat1a, Zfhx3, Ndufs7, Gm28539, Plin4, Slc35a3, Snx30, Rps15a, Runx3, Kansl3, Slc4a3, Tle6, Mtmr6, Msh3, Thada, Rps23, Tceal1,
Hgs, H2bc4, Drc2, Kcnab3, Ptpn1, Abca3, Nrgn, Aebp2, Uqcr10, Atpsckmt, Mrpl51, Arl13a, Arpc1a, Kif2a, Jup, Anks3, Otp, Grin2c, Rsad1, Tspyl4, Zbtb16, Gm527, Cdk6, Cherp, Sbno1,
Hepacam2, Mbnl1, Hoxc5, Ifi205, Ndst1, Scpep1, H2-T23, Fbxw5, Tafa3, Fndc3a, Ehmt2, Psmc4, Mdm2, Ctsb, Sec24c, Bmf, Ifnk, Acly, Tsga10ip, Tmem71, Podxl2, Tpst2, Wdr70, Trim80, Leng8,
Ccl6, Marcksl1, Tbca, Mgst2, Rpgr, Mpdu1, Prl5a1, Peds1, Rhog, Aga, Gns, Pabpc4, Klhl9, Kif4, Smarca5, Itgav, Txndc11, Grtp1, Tmem219, Rpap1, Zbtb1, Ttyh3, Rnase10, Zfp420, Zfp24,
Ppme1, Dcaf15, Smim13, Fkbp7, Rdh11, Lyset, Il4, Dph3, Nt5e, Paip1, Pank3, Dhx32, Adh4, Tra2b, Mapre1, Madd, Mrps24, Hmga2, Gm49486, Gm10762, Api5, Fnta, Dynlt4, Nmb, Arcn1,
Gcc2, Dpp7, Nckipsd, Ccdc87, Ift54, Zmym6, Srsf3, Agpat5, Mfsd8, Prkcg, Cit, Lactb, Kif3c, Palld, Gm5617, Idua, Arl5c, Tuba4a, Cul1, Lcp2, Spg11, Gm14548, Qars1, Nudt19, Zfp580,
Ccdc163, Nudt22, Mxi1, Pdhb, Kdm3a, Lmnb1, Casc3, Clic1, Tnip1, Tbata, Atf6, Wiz, Sntb1, Nedd9, Snx18, Taf8, Gm11733, Nkx6-1, Lrp11, Abraxas1, Kbtbd11, Trim11, Gpatch8, St6galnac2, Zfp810,
Pdha1, Eif3h, Herpud1, Fbxo34, Perm1, Tor1aip1, Trav4-3, Tspan8, Psmd8, Iqcg, Cerk, Ubtd2, Btbd8, Vmn1r235, Zfp786, Zbtb3, Rnpc3, Acsm3, Acy3, Cacna2d1, Timm17b, Sil1, Rusf1, Dnah6, Ddhd1,
Tbx21, Sms, Nrdc, Traj33, Crebrf, Hspb3, Zc3h6, Cdk5, Mbnl3, Mycl, Serinc1, Ostf1, Fubp3, Pcgf5, Eaf1, Foxn2, Sh3gl3, Selenof, Babam2, Siglecg, M1ap, Lin7c, Med17, Eif4g2, Asphd1,
Nfix, Rcn2, Trim35, Zpr1, Lamtor3, Evl, Pla2g2d, Arfip1, Shisa4, Gpt2, Gm5431, Cd72, Eny2, Cystm1, Rassf6, Ankrd9, Kif7, Ereg, Lrrfip2, Marchf2, Ubl5, Soat2, Epm2a, Lbr, Fam171a2,
Snrnp25, Cpa6, Tti1, Syngr4, Elf1, Slc43a2, Rttn, Atxn10, Srgap3, Slc7a7, Nadsyn1, Tbc1d7, Hipk2, Zfp263, Eml3, Egf, Cd70, Tmem183a, Myh7, Neurl2, Ube2n, Chrnb1, Rnf220, Clec4a3, Acot8,
Fam110b, Bpnt2, Ttc7b, Mims1, Apip, Fam234a, Usb1, Adamts1, Mms19, Ppp1r21, Sv2c, Schip1, Cltb, Fbxl16, Cyb5r1, Cyp51, Bbs10, Asap3, Rnft2, Adat1, Plk1, Pik3ip1, Caprin2, Psmc1, Washc5,
Zfp958, Raet1d, Egr2, Nop14, Cenpo, Mxd3, Sla, Ogfod1, Nfyc, Krt16, Tspyl3, Pvalb, Mtcl1, Zbtb39, Gna11, Zfp280b, Mmd, Chac2, Rbbp5, Nfkbie, Sirt4, Clk2, Cx3cr1, Ppp1r13b, Gpam,
Ifnar2, Pip4k2c, Slc22a12, Man2b2, Rnf122, Pipox, Cdh18, Dnah17, Hsp90aa1, Atp5f1b, Sult6b1, Arid1a, Sin3a, Nrbf2, Gpn2, Surf6, Mcmdc2, Slc37a1, Gm14496, Stx4a, Tsc22d4, Ehbp1l1, Maml2, Zfand2b, Vapa,
Lmo7, Pop5, Rida, Rab36, Cd74, Got1, Atr, Eif2b3, Iigp1c, Itgb1bp1, Pcdh10, Elovl3, Per2, Nus1, Cry1, Ppih, Tox, Zfp219, Stk39, Jmjd4, Ncan, Pi4ka, Pxn, Igsf9, Cnksr1,
Dhx33, 4930523C07Rik, Nxf1, B4galt7, Zc3h15, Man1c1, Zfp605, Iws1, Ankdd1b, Tbc1d23, Ccdc80, Sh3yl1, Satb2, A930002H24Rik, S1pr5, Mblac2, Tmem270, Mtr, Rnf31, Specc1l, Fhl4, Fam90a1b, Sar1a, Esr1, Stradb,
Ccl25, AU041133, Shq1, D5Ertd579e, Kif1b, Tsga10, Nop10, Tmigd1, Eif2b1, Cd59a, Ikzf4, Eda2r, Or8k17, Prps1, Hrob, Gm10797, Plk2, Ankrd26, Hadha, Smad3, Gigyf2, Abraxas2, D3Ertd751e, Mctp2, Nsd3,
Krtap4-7, P2rx1, Ascc2, Akap9, Tmsb15l, Gm14137, Sst, Lipg, Rfx7, Il17f, Ighv1-58, Erp44, U2af1l4, Shc4, Apc2, Appl2, Lrrc49, Adprm, Commd8, Otud6b, Rnf10, Lrwd1, Zmat1, Ifi35, Klhdc2,
Rpl3l, Zfp936, Cyp2d10, Cysltr2, Chdh, Ptdss1, Stk25, Gan, Thyn1, Or6e1, Bcs1l, Slc18a2, Ccdc33, Lgals3, Trp53inp1, Ddx27, Ifnb1, Pde4c, Cdh7, Glcci1, Cyp4f17, Cr2, Itprid2, Mnt, Gm17617,
Fzd4, Dennd10, Gpsm3, Per3, Hexim2, Dck, Syf2, Rgs1, Dennd1c, Tsn, Heatr1, Psmb9, Cmtm3, Rhoq, Mdk, Rad54l2, Eif2ak2, Ogfod3, Maml1, Mogs, Slk, Ddx3y, Golga4, Fbxo28, Cish,
Slc6a17, Arap1, Dnah9, Myof, Insig1, C1ra, Ulk4, Bag4, Bzw2, Epx, Rapgef2, Pcgf1, Smn1, Tyw5, Psmd3, Fbxl9, Rb1, Ngrn, Zfp653, Prl6a1, Tmem9, Rpl29, Slc36a1, Sp8, Mitd1,
Cpeb4, Efna2, Ap5z1, Ppid, Sc5d, Cdk19, P2ry1, Lamb2, Frmd8, Cyp2r1, Gm20604, Lrguk, Sertad4, Arf4, Vti1a, Scube3, Pde10a, Bcl7a, Nr1d1, Usp13, Casp7, BC034090, Abcd1, Asb13, Rbm3,
Zfp708, Cops7b, Daxx, Mapk1ip1, Pim2, Sp7, Sorbs1, Zfp941, Sf1, Arhgap18, Trim54, Fam110c, Acad12, 3110001I22Rik, Napa, Myl4, Trem1, Il21r, Spata24, Atp2c2, Hyi, Gtf2h2, Grik2, Aimp2, Arhgap30,
Ranbp10, Mrpl48, Gpr149, Irf1, Rars2, Grep1, Lrrc2, Khsrp, Elavl3, Cd207, Pacrgl, Tmem278, Rcbtb1, Tm9sf1, Aire, Galk2, Atp5f1c, Nedd4l, Ccdc184, Rbis, Gstz1, Cdin1, Lca5l, Mindy2, Akr1e1,
Med14, Steap1, Slc2a6, Scand1, H2-T5, Slc45a4, Ncoa4, Gorasp1, Qtman, Smim24, Mcpt8, Grk4, Adamts14, Clca4b, Mocos, Cep41, Entrep3, Poln, Zdhhc17, Mnmip1, Enthd1, Aspm, Tmf1, Jak3, Cbx7,
Capn1, Jdp2, Traf3ip2, Hsd11b1, Gm20431, Atp1a1, Slc72a1, Dagla, Col26a1, Gtf2a1, Ubxn2a, Pcdh9, Derl3, Xpnpep2, Tctn3, Siglech, Or2h2b, Gtf2h3, E2f7, Gm17482, Tmem59l, Slc9a9, Gm4922, Stx11, Jade1,
Gxylt1, Ptpn21, Lpcat3, Cetn2, Ifi202b, Fibp, Rpl35a, Nbeal1, Plekhg2, Atp6v1b2, Fgf20, Gipc2, Odf4, Mnd1, Mzt1, Nhsl1, Mapk9, Spc24, Epb41l1, Ctnnbip1, Ggact, Dop1b, Slc25a38, Ifit1bl2, Lyzl4,
Nfkbid, Clasrp, Atp5pd, Nrtn, Hdac8, Jtb, Wnt7a, Zbtb6, Amer2, Cul4b, Slfn1, Chsy3, Spta1, Cadps, Hdac4, Spred3, Cfap61, Ccdc162, Lurap1, Ptbp3, Trip13, Isoc2b, Tmem26, Pik3r2, Chek1,
Arnt, Ankmy1, Mogat1, Ap5s1, Clcn6, Lrrc15, Rrn3, Zfp251, Grwd1, Srrm1, Pif1, Dhrs13, Tlcd4, Psrc1, Bpgm, Alpl, Cep126, Cenpn, Ufl1, Cdkn2c, A530084C06Rik, Gphn, Slc25a23, Myg1, Odc1,
Fancb, Cdk17, Hcfc1r1, Vps33a, Cdkl2, Prcp, Cyb561d2, Kcnn4, Anln, Nkrf, Exosc9, Tll1, Akr1c12, Mrs2, Irak1, Vat1, Arhgap39, Emc2, Mpg, Gm21958, Zfp946, Il1a, Rexo1, Gmeb1, Rhou,
Prnd, Med30, Gm7008, Fbxo5, Slc9a1, Gnb1l, Sgo1, Rfx4, Anxa1, Alg6, Smad5, St3gal3, Sirt2, Rbbp9, Tor1a, Urb1, Nln, Ccar2, Sybu, Trim25, Zfp655, Mtarc2, Naprt, Tmem167, Rab14,
Liat1, Bdkrb2, Zfp628, Atf7ip, Trir, Cald1, Ppa1, Hmgn5, Rab8b, Tmem147, Vstm5, Hjurp, Mrps18a, Trmt10c, Slc26a11, Dmac2, Mex3d, Med13l, Tmem167b, Necap1, Nt5m, Plekha2, 1700064H15Rik, Psmc2, Vmn1r27,
Dtx3l, Cul3, Klhl5, H2-M3, Tdrd3, Star, Mapk8ip1, Lnpk, Trabd, Tmprss6, Misp3, Zfp68, Atf3, Ssh1, Ifrd1, Reep6, Guk1, Spcs3, Grip1, Tmc3, Zbtb37, Kdm6b, Ift43, Dnajc17, Gm10717,
Nes, Gm9978, Foxa1, Pwwp2a, Srxn1, Rbmx, Pdcd6ip, Fancg, Cobl, Fgf18, Csgalnact2, Trim56, Phf23, Bcar3, Polr2m, Fanci, Abcd4, 9930022D16Rik, Ablim2, Il20ra, Alkbh1, Vps26c, Xirp1, Synj1, Dnph1,
L3mbtl2, Trip4, Smim3, Kcng1, G6pdx, Trmt61a, Csnk1g1, Zbtb25, Cep120, Fbh1, Slit2, Uxt, Mrpl36, Dcaf5, Igf2, Akirin1, Jmjd8, Alg13, Atosb, Ms4a4c, Capn3, Mtg2, 2310061I04Rik, Gemin4, Fhdc1,
Prxl2c, Ccr3, H1f5, Hemk2, Pde1a, Tbrg1, Pdzk1ip1, Nedd4, Mthfd1, P2ry6, Cks2, Hsdl2, Gm10718, Ier5, Focad, Dmtn, Sgms1, Ptcd3, Usp20, Tecpr1, Cenpv, Mre11a, Gli1, Cct5, Pald1,
Nmi, Acad9, Heatr5b, Wrnip1, Arhgap32, Mapkapk3, Lgalsl, Phactr2, Mrpl37, Tmem170b, Eif4ebp1, Atp5pf, Fto, Foxp2, Ccdc117, Blvra, Actr8, Tslp, Pttg1, Tcea2, Smim30, Rps9, Zfp282, Cdc42bpg, C8g,
Larp4b, Vrk3, Bnip3l, Loxl3, Tsc22d1, Aatf, Tpm3, Inka1, Them4, Virma, Cib2, Uba3, Oard1, Rdh14, Ube4a, Tgs1, Icosl, Pycr2, Capsl, Cyp20a1, Rnf20, Def6, Prpf31, Scp2, Xaf1,
Usp17lb, Rbm12, Arc, Cutc, B3galt2, Serinc3, Asl, Poll, Ddx43, Sesn3, Ncam2, Samd13, Wdr90, Pdcd6, Thumpd1, Zfp277, Maf1, Slc35d1, Usp25, Nrep, Fah, Srgap2, Nipsnap1, Mgam, Cyhr1,
Pkp3, Fscn1, Emc8, Mtrf1l, Mocs1, Atp9b, Srp19, Slc44a3, Egfem1, Sdk1, Rtca, Nudc, Tigd3, Mixl1, Ddx11, Syt1, Slc17a5, Arg1, Arhgap6, Calml3, Cd300e, Dync1li1, Tbc1d13, Dlx4, Pafah2,
Gm21981, Ifi27l2a, Setd3, Serp1, Cngb1, Creld1, Kcnj2, Zfp667, Iqgap1, Fbxo10, Ahsa1, Ms4a6d, Fcer1g, Il1r2, Psmd4, Cnnm4, Mafa, Cox20, Xkr5, Slc41a1, Fxyd5, Clcn7, Acacb, Nup205, Dnajc13,
Ttc7, Hddc3, Rpl36a, Btbd2, Gm9922, Tmco6, Slc25a22, 1810049J17Rik, Csnk2b, Ssr2, Adam33, Sdhaf3, Ncaph2, Dedd, Mob3c, Bin3, Ugdh, Lhfpl7, Tut1, Gjb3, Mospd3, Stim2, Gpr85, Trmt44, Pole2,
Oas1b, Psmb6, Lyrm4, Stra6, Wdr17, Ppp1r3c, Larp4, C1qtnf1, Bcap31, Zdhhc14, Prkrip1, Hyal3, Clec2m, Rpf2, Zswim8, Noazfp, Osbpl11, Rbms2, Septin9, Tmppe, Gm4131, Coxfa4l3, Triap1, Aspa, Mtcl2,
Cradd, Smyd5, Cd53, Fbf1, Fam110a, Orc2, Rasal1, Fam107a, Rasgrp4, Cenpm, Dctn5, Leo1, Kcnq3, Ddx47, Etv3, Ccdc9, Pltp, Slc25a21, Sars1, Ptprm, Cd24a, Zfp950, Lrmda, Slc22a17, Snx13,
Hectd1, Cenph, Pxdn, Sart3, Atg14, Fkbp3, Adgre4, Hif3a, Akap3, Bax, Ptch2, Pllp, Spopl, Sec61a1, Bbip1, Mrpl40, Psmd12, Lsm7, Zfp281, Ntsr1, Hint1, Trappc11, Eci1, Rragd, Gipc1,
Id3, Clhc1, Fgb, Igf2r, 4933415A04Rik, Lsm11, Lsr, Dlst, Emc4, Copg2, Plekhf1, Sap25, Rfxap, Mat2a, Cdk20, Ndufa2, Snx27, Macf1, Prlr, Hp, Ppil4, Pdlim1, Ide, Mzf1, Krt25,
Oc90, Jrk, Il12a, Entr1, Morn1, Tbx15, Marchf10, Fastkd2, Sumf1, Kctd3, Gm10722, Armcx4, Kat2a, Canx, Rpusd1, Dse, Ltk, Spag6, Ust, Atp6v1c1, Fcgrt, Rps6kc1, Tiparp, Pcyox1l, Ubr2,
Bclaf3, Fam133b, Trmt5, Atp5po, Isoc1, Ttc14, Rpp40, Mrps28, Qki, Laptm4b, Pou6f1, Dusp18, Shcbp1l, Ncf1, Dpf3, Tspan18, Sgcd, Mapk3, Spef1l, Tcf7, Armcx5, Cd5, Tespa1, Klhl7, Mydgf,
Kmt2a, Prkab2, Golga3, Hspd1, Hs3st1, Nsmce3, Hadhb, Ppil3, Dusp19, Rfc1, Gm10721, Rars1, Or5t5, Rabggta, Anks1b, Ralgapa2, Wbp1, Nkiras2, Ankib1, Tagln3, Msi2, Mocs2, Kctd1, Egln3, Abt1,
Zbtb43, Ubxn6, C1qb, Slc35b4, Nudt6, Ak6, Cdv3, Scn7a, Psmc3, Pced1b, Ifi27, Krtcap2, Hoxa1, Prdm9, Mmp19, Ralb, Zfyve16, Ninj1, Smpd4, Polq, Naa30, Cd320, Nmnat3, Pcbp1, Plcxd2,
Csdc2, Ogfrl1, Sptan1, Fos, Brd8, Vps37c, Tmem242, Qrfp, Klra2, Fasn, Cimip5, Galnt7, Rnf135, Ripk2, Jsrp1, Fes, Cops9, Cyp27a1, Sdhaf1, Rpl8, Nit2, H2-Q6, Fbxl12, Tlr3, Ppp2r3d,
Teddm2, Gtf2ird2, Timeless, Mmaa, Ilf3, Zc3h7a, Il11ra1, Fam13a, Ghdc, Nfkbib, Hrh1, Gnl1, Gpr174, Shisal2a, Brat1, Chtf18, Gstm1, Itpkb, Mdm4, Asap1, Nabp2, Prss23, Tecpr2, Cul2, Stab2,
Atxn3, Stag1, Rnpep, Fancd2, Zfp414, Crk, Bphl, Adam9, Kantr, Ppox, Noxo1, Papolg, Tm9sf3, Pnpla7, Clec2h, Srl, Tfb2m, Tpt1, Tg, Kcna7, Hnrnpm, Lamp2, Pcdh18, Gusb, Adra2c,
Trim47, Spata2, Sprr2k, Uap1, Synm, Gm20489, Gm20715, Fam171a1, Trim32, Reep4, Sipa1l1, Iqsec1, Cep95, Nos1ap, Nckap1l, Ring1, Pxmp4, Gpatch1, Plat, Pde6b, Abca5, Ctsz, Rps10, Snorc, Pygb,
Zbtb20, Tcam1, Inca1, Rsph3a, Gbf1, Klf9, Vdac3, Nmrk2, Hcar2, Mamdc4, Krtap19-3, Dmtf1, Wsb2, Ms4a1, Anapc5, Ric8a, Aftph, Vps72, Zzz3, Prmt9, Rpusd2, Epcam, Clcf1, Cbll1, Th,
Mrpl44, Cpsf3, Arhgap35, Carf, Itsn2, Fgd2, Clnk, Adh5, Atrx, Spdya, Abcb6, Cog1, Gpsm2, Zfp26, Eftud2, P2rx5, Top1, Eif1a, Med25, Slc60a2c, Nol4, Ly6g6c, Amz2, Idh2, Pnrc2,
Cd99l2, Cert1, Rbm34, Stx2, Lratd2, Apoe, Zcchc9, Nfam1, Slc35b3, Tdrd1, Tinagl1, Pepf, Ampd2, Ccdc85b, Atg4d, Lrrc42, Nap1l5, Enox1, B4galt5, Fbp2, Acsf3, Zfp407, Caml, Foxb2, Npc1,
Izumo4, Nutm1, Spred1, Hltf, Arhgap1, Chit1, Slc6a12, Ncs1, Srf, Nrm, Ppp1r16b, Or4c10, Mettl23, Gpx3, Smr3a, Coxfa4, Mrps12, Chmp2a, Fam167a, Edem1, Ppp2r5b, Ezr, Rab5a, Maged1, Timm8b,
Fads1, Ubxn1, Rrp1, Polr2g, Ikzf2, Irx3, E2f8, Slc25a16, Bpi, Hscb, Npb, Wdr91, Ell3, Gpr34, Gcnt2, Ggnbp1, Kctd19, Nbn, Cbfb, Plxna1, Prnp, Wdr37, Prss50, Map10, Actr5,
Knop1, Ints9, Rplp1, Mrgprx2, Pakap, Enkd1, 2510039O18Rik, Gsap, Pcdh8, Mtbp, Gm21738, Rcan1, 2200002D01Rik, Gm43738, Dcbld1, Rab11b, Csgalnact1, Pdrg1, Ndufb5, Srbd1, Tm2d3, Gzf1, Rwdd1, Aox1, Bmp2,
Rbfox3, Myo1e, Fam131b, Mpl, Slc1a3, Sema4c, Dpys, Smg1, Slc13a3, Zc4h2, Glg1, Mettl5, Ccl9, Banf1, Ywhaq, Gca, Ifih1, Zfp593, Mpst, Tnfaip8l3, Mpdz, Lin37, Nup93, Lamc1, Il1rap,
Plcb3, Trim23, Me2, Ctdsp2, Ccnl2, Pced1a, Tjap1, Sez6l2, Mea1, Fcsk, Cryzl1, Sfxn4, Saraf, Cyp11a1, Fcrl2, Rbm19, Ido2, Gbp2, Tmem121b, Il18rap, Tkt, Map1s, Prr35, Pard6a, Tmem258,
Trappc6a, Ndufb3, Usp18, Inpp1, Tor3a, H2-Aa, Slc25a13, Adnp2, Ripk3, Sncaip, Plekha7, Nrg2, Creb3l1, Gdf2, Tgif1, Trp53rka, Mcrip1, Soat1, Cachd1, H2bc14, Cyp2ab1, Trp53i13, Grb14, Gm10719, Gtf2i,
Mrps2, Ranbp9, Ruvbl2, Ppp4r3a, Cbx5, Rras2, Ttc3, Gmppa, Rell2, Zfp174, Psmb5, P2rx4, Fam53c, Snrpe, Snrnp200, Txndc8, Rbx1, Pwp1, Cmtm8, Mapkap1, Hbp1, Sema3f, Scml4, Strbp, Alms1,
Asb10, Cntnap5b, Dlg3, Alpk2, Ppp3cc, Rpl19, Top2a, Col24a1, Ndufv2, Unkl, Ankrd6, Arsa, Sbk2, Dffa, Dnajc25, Slc17a8, Rab11fip4, Anapc15, Prrg1, Pmm1, Ccl7, Selenop, Sell, Eeig1, Reps1,
Gm27029, Fkbp10, Mitf, Ints14, Gid4, Epb41l4b, Rab1a, Vps51, Myo1f, Gm11146, H2-Ab1, Ppp1cb, Hgsnat, Mrgprf, Rbpj, Il7r, Tmtc2, Slc39a11, Tcp1, Ccdc7a, Elk1, Or5b104, Pias4, Atn1, Wee2,
Usf1, Nadk, Poglut1, Tmem182, Rhebl1, Grcc10, Cct7, Dnmbp, Tmem50a, Ube2q1, Ptpn13, Prep, Iqcc, Zfp90, Nipal3, Asb1, Pld3, Paxx, Auh, Rpl41, Spata31d1e, Bloc1s3, Nucb1, Exosc2, Ppt2,
Zfp72, Mymx, 4930503L19Rik, Tbccd1, Parvb, Pafah1b3, Klrb1b, Gm37988, Trps1, Hmga1, Gm28036, Gsta4, Ube2m, Ica1, Ticam2, Fbxo38, Odad1, 1700009N14Rik, Gm6034, Ankrd50, Pilrb1, Kif20b, Gm10941, Prpf6, Atp6v1a,
Gm10644, Kit, Ruvbl1, Sh2b1, Fan1, Pcdhga1, Disp3, Ssh3, Casp1, Scfd2, Clec4a2, Acot6, Gm43552, Ccdc28a, Spop, Sptb, Mlf2, Rb1cc1, Aifm2, Nbeal2, Mettl14, Cenpe, Atp6v0a4, Washc4, Amot,
Tex22, Eci2, Scarb1, Ptgr2, Ocln, Fads3, Fbrsl1, Or1i2, Dnajb1, Tagln, Clint1, Mt2, Rab4b, Apmap, Svbp, Zfp455, Smap1, Rin1, Cyp4f13, Adgrl1, Mthfsl, Hcst, Tcp11l1, Fam120c, Tmem256,
Eps15, Shfl, Etfbkmt, Pdss2, Tmem232, 2210016L21Rik, Med8, Lman2l, Pea15a, Wnk4, M6pr, Pex26, Tmem120a, Slc29a1, Gpr107, Xpo5, Haus7, Matn2, Cep164, Lenep, Zfp558, Mmachc, Tube1, Lsm12, Thap2,
Tnfaip6, Dennd6b, Cnih4, Lgr5, Abhd14a, Kif18b, Phf21b, Myd88, Cnot12, Grk3, Kmt5a, Tcf12, Haus6, Wdr12, Glis1, Cltc, Ctsf, Dab2ip, Chst15, Eloc, Erfe, Tle4, Ubp1, Slc22a15, Litaf,
Setd1b, Adgre5, H1f4, Rrp9, Hap1, Elmod2, Jmjd6, Zfp592, Zfp747l1, Mrps31, Ebp, Cracdl, Fosb, Adcy10, Gata3un, Foxj1, Dtx2, Doc2a, Mthfr, Fbxo22, Map3k2, Galr3, Angptl8, Vash2, Brms1l,
Bltp1, Zrsr2-ps1, Dusp11, Ppil6, Pgghg, Nsf, Ubash3b, Ccdc89, Clta, Ddx19a, Scn3a, Sypl2, Zcchc2, Abhd17c, Ahctf1, Tardbp, Rpl36, Nudt9, Fdft1, Tmem47, Rnf128, Lnx1, Rps25, Crlf1, Mindy3,
Atp2c1, Nop58, Gm4861, Uqcr11, Ntn3, Mtfr1, Mok, Supv3l1, Mylpf, Klrd1, Psmd14, Tmem106a, Mast3, Fhod3, Ptpn6, Zfp599, Spmip7, Esrra, Rhpn1, Msx3, Dtnbp1, Or8s10, Serpinb9, Nlrp1b, Slc7a1,
Sdk2, Slc48a1, Psme4, Spsb3, Ctsc, Vcpkmt, Gpr65, Ctbs, Epb41, Limk1, Fntb, Xrcc5, Zar1, Gm21974, Cfap52, Aldh2, Ighe, Phlpp1, Pdia6, Fbln5, Gpr141, Rps6, Gm20517, Prx, Snn,
Get3, Chst7, Nudt8, Coq7, Col6a1, Gm9936, Ppfia1, Dmwd, Arl5a, Mtmr1, Ssu72, Yipf3, Atp6v0d2, Pja1, Sash1, Unc13a, Eef1akmt4, Cop1, Akap10, Rubcn, Siah1b, Socs4, Usp42, Sh3bp1, Bcl2l13,
Ppp2r3c, Or1ad6, Dnaaf4, Slc25a34, Gsdma2, Sdhaf4, Gm10645, Tmem68, Cops8, B3gnt2, Spmap2l, Phf14, Prmt6, Cdk16, Coa6, Aagab, Nkap, Trim26, Lhx9, Ubxn11, Baiap2l1, Tmem62, Aldh1a2, Rab6a, Polr1h,
Scrn2, Slc11a2, Ccdc59, Adam3, Emb, Zfp397, Serpinb12, Gtpbp8, Casp2, Nans, Cic, Hspa14, Mob4, Plrg1, Zfp595, Elavl4, Actr3, Rnf183, Tpst1, Tlk1, Mier1, Agfg2, Nle1, Upk3bl, Abcb1a,
Pigx, Cdkal1, Cox7a2l, Rab31, Tcstv6a, Gsto2, Cebpa, Mfsd12, Ccdc192, Zfp644, Sdf4, Rpl13a, Lpar5, Slc17a6, Gm15557, Zfp787, Snapc3, Cenpl, Uck2, Impact, Pmepa1, Msh5, Paqr3, Sumf2, Slc23a4,
Brinp2, Angptl4, Trim46, Tmem67, Micos10, Clec16a, Tbc1d2, Rcor3, F2r, Rps7, Haus2, Mybphl, Coro1b, Chadl, Alcam, Syp, Zswim6, Wdr53, Pomt2, Susd6, Rfc5, Lrig1, Klhl35, Zeb2, Gm26920,
Slc24a2, Smco3, Cnpy4, Enpp1, Fau, Vgll4, Spin1, Uimc1, Atp2b4, Miga1, Sh2b3, Cdc42, Cntn2, Marveld1, Pla2g12a, Zfp456, Myo5a, Wdr59, D17H6S53E, Ltn1, Clec5a, Il20rb, Dnaja3, Traj23, Dusp14,
H2ac23, Dst, Taf3, Ssmem1, Nhlrc1, Gpr108, Cxcl14, Npat, Btg3, Bcam, Dmkn, Rp2, G3bp2, Ddx41, Nup50l, Kpna1, Slc11a1, Tmem97, Prss38, Zfp143, Or51r1, Or10j27, 1500011B03Rik, Mical2, Mtnd5,
Blnk, Itga4, Gcc1, Dcps, Wfdc1, Trpm5, Vps36, Pcdhga5, Exosc5, Stap2, Hal, Pmpcb, Enoph1, Grm3, Mphosph10, Akap6, Esd, Dalrd3, Sh2d6, Mbd5, Mipep, Or6c2b, Alkbh8, Gtf2h1, Ids,
Rad54b, Hk1, Rnpepl1, Arid3b, Pdp2, Ccn3, Pfkfb3, Pagr1a, Pcsk6, Slc1a7, Man2a1, Med10, Casp3, Csf1, Ube2l3, Tmem41a, Tmem87b, Ccdc34, Rab11fip1, Mtm1, Scap, Vegfd, Aunip, Fam167b, Bbs4,
Zfp493, Arhgdia, Trim67, Hydin, Gm29427, Lcn2, Cul5, Selenon, Tigar, Noa1, Idh1, Zfp410, Hars2, Tgds, Sla2, Dnaja4, Ctsk, Aldh5a1, Wdr93, Tmem150b, Taf6, Prr14, Fgfr1op2, Eif2ak1, Nipbl,
Sgta, Crybg1, Tmem14c, Fmo1, Top3a
